# NADH dehydrogenase (quinone) (non-electrogenic) activity

Organism: Danio rerio
Source: Gene Ontology annotations
Aspect: molecular function
Evidence codes: IEA electronic annotation

Catalysis of the reaction: NADH + H+ + a quinone = NAD+ + a quinol.

Genes annotated directly (1):
- nqo1 (NAD(P)H dehydrogenase, quinone 1): enables, IEA

Identifier: GO:0050136
Parent terms: is a NADH dehydrogenase activity; is a NAD(P)H dehydrogenase (quinone) activity
